SPRR3 (Homo sapiens): relations recorded in curated interaction databases

SPRR3 interacts with AKT1 (IntAct/BioGRID) [PMID 34591612]; CDH1 (BioGRID) [PMID 25468996]; CDK11A (BioGRID) [PMID 26186194]; CNPY3 (BioGRID) [PMID 36966971]; CORO1C (BioGRID) [PMID 33961781]; DUSP10 (BioGRID) [PMID 28675297]; EBF2 (BioGRID) [PMID 33961781]; EVPL (HPRD) [PMID 8999895]; FNBP4 (BioGRID) [PMID 33961781]; FNDC5 (BioGRID) [PMID 33961781]; FRMD1 (IntAct/BioGRID) [PMID 28514442, 33961781]; GAS2L1 (BioGRID) [PMID 33961781]; GOLGA7B (BioGRID) [PMID 33961781]; HSF2 (BioGRID) [PMID 33961781]; IVL (HPRD) [PMID 11443109]; JAK2 (BioGRID) [PMID 33961781]; JOSD2 (IntAct/BioGRID) [PMID 26186194, 28514442, 33961781]; LORICRIN (HPRD) [PMID 11443109]; LY86 (BioGRID) [PMID 33961781]; NFKBIA (IntAct) [PMID 14743216]; NINL (BioGRID) [PMID 26485645]; NSL1 (IntAct/BioGRID) [PMID 26186194, 28514442, 33961781]; PRXL2A (BioGRID) [PMID 33961781]; RCAN2 (BioGRID) [PMID 26186194, 33961781]; SNW1 (BioGRID) [PMID 33961781].
SPRR3 interacts with SRRT (BioGRID) [PMID 33961781]; STK11 (BioGRID) [PMID 33961781]; TIMD4 (BioGRID) [PMID 33961781]; TIMM10 (BioGRID) [PMID 33961781]; UTP11 (BioGRID) [PMID 26186194, 33961781]; ZNF550 (BioGRID) [PMID 33961781].